Cholangitis, Sclerosing
Homo sapiens, DisGeNET, curated associations

UMLS: C0008313
Class: Disease or Syndrome

Associated genes (6):
- MST1 (macrophage stimulating 1): score 0.40; CTD; 1 papers
- NOS2 (nitric oxide synthase 2): score 0.40; CTD; 1 papers
- UBASH3A (ubiquitin associated and SH3 domain containing A): score 0.40; CTD; 1 papers
- ABCB4 (ATP binding cassette subfamily B member 4): score 0.32; CTD; 2 papers
- HIF1A (hypoxia inducible factor 1 subunit alpha): score 0.30; CTD; 1 papers
- BCL2L11 (BCL2 like 11): score 0.30; CTD; 1 papers
